Organism: Macaca mulatta
Source: Gene Ontology annotations
Aspect: biological process
Evidence codes: IBA biological aspect of ancestor; IEA electronic annotation

Genes annotated directly (1):
- MECR (mitochondrial trans-2-enoyl-CoA reductase): involved in, IBA; IEA

Genes annotated directly: involved in, IEA (42):
A0A5F7ZNA4 ABCB11 ACAD9 ACADSB ACADVL ACOT11 ACOT12 ACOX1 ACOX2 ACOX3 ACSF3 ACSL1 ACSL5 ACSL6 ALKBH7 ANGPTL3 AOAH ASAH1 CRAT CROT CRYL1 CYP1A1 CYP2E1 EHHADH F7GAY0
FASN HACL1 HADH HADHA LOC678688 LOC720345 LPL NAAA OLAH PEDS1 PNPLA8 SGPL1 SLC27A2 SLC27A3 SLC27A5 SLC27A6 UBE2V1

Genes annotated directly: involved in, IBA (12):
- A0A5F7ZY74
- A0A5F8AIM9
- ACBD4 (acyl-CoA binding domain containing 4)
- ACBD5 (acyl-CoA binding domain containing 5)
- ACBD7 (acyl-CoA binding domain containing 7)
- ACSF2 (acyl-CoA synthetase family member 2)
- BAAT (bile acid-CoA:amino acid N-acyltransferase)
- CPT1A (carnitine palmitoyltransferase 1A)
- CPT1B (carnitine palmitoyltransferase 1B)
- CPT1C (carnitine palmitoyltransferase 1C)
- DBI (diazepam binding inhibitor, acyl-CoA binding protein)
- HSD17B10 (hydroxysteroid 17-beta dehydrogenase 10)

Further genes annotated to more specific terms (174):
A0A1D5QRA2, A0A5F7ZH34, A0A5F8A8V4, ABCD1, ABCD2, ABCD3, ABCD4, ABHD1, ABHD2, ABHD3, ACAA1, ACAA2, ACACA, ACACB, ACAD10, ACAD11, ACADL, ACADM, ACADS, ACLY, ACOT6, ACOT7, ACOT8, ACSBG1, ACSBG2,
ACSL3, ACSL4, ACSM1, ACSM3, ACSM4, ACSM5, ADH4, ADH5, ADIPOQ, ADIPOR1, ADTRP, AIG1, AKR1C2, ALOX12, ALOX12B, ALOX15, ALOX5, ALOXE3, ASAH2, AUH, BDH2, C1QTNF9, CBR4, CD74, CES2,
CPT2, CTHRC1, CYP1B1, CYP2A23, CYP2A24, CYP2A29, CYP2B6, CYP2C18, CYP2C19, CYP2C76, CYP2C8, CYP2D6, CYP2G2, CYP2J2, CYP2S1, CYP2U1, CYP4A11, CYP4A45, CYP4F11, CYP4F8, CYP4V2, DAGLA, DAGLB, DECR1, DECR2,
ECH1, ECHDC1, ECHDC2, ECHS1, ECI1, ECI2, ELOVL1, ELOVL2, ELOVL3, ELOVL4, ELOVL5, ELOVL6, ELOVL7, EPHX1, ETFA, ETFB, ETFDH, F6Z1B3, F7BC73, F7CFF5, FADS1, FADS2, FADS3, GCDH, GPX1,
GPX4, GSTM2, GSTM4, GSTP1, HACD1, HACD2, HACD3, HACD4, HADHB, HAO1, HAO2, HNRNPL, HPGD, HPGDS, HSD17B12, HSD17B4, HSD17B8, LIPC, LIPG, LOC114675607, LOC678691, LOC696244, LOC697753, LOC699486, LOC708660,
LOC711440, LOC711690, LOC713683, LOC717517, LOC719317, LPIN1, LPIN2, LPIN3, LTC4S, MCAT, MED8, MGLL, MLYCD, NDUFAB1, OSGIN1, OXSM, PCCB, PEX2, PHYH, PLA2G1B, PLA2G4A, PNLIP, PNLIPRP1, PNLIPRP2, PNLIPRP3,
PNPLA3, PPARD, PRXL2B, PTGDS, PTGES, PTGES2, PTGES3, PTGIS, PTGR2, PTGR3, PTGS1, PTGS2, RPP14, SCD, SCD5, SCP2, SLC25A17, SLC27A1, SLC27A4, TBXAS1, TECR, TECRL, TMEM135, TNFRSF1A

GO term: fatty acid metabolic process
The chemical reactions and pathways involving fatty acids, aliphatic monocarboxylic acids liberated from naturally occurring fats and oils by hydrolysis.
Identifier: GO:0006631
Synonyms: fatty acid metabolism
Parent terms: is a lipid metabolic process; is a monocarboxylic acid metabolic process
Child terms with annotated genes: very long-chain fatty acid metabolic process (28); long-chain fatty acid metabolic process (83); fatty acid biosynthetic process (88); fatty acid catabolic process (65); lipoxygenase pathway (8); fatty acid oxidation (58); unsaturated fatty acid metabolic process (80); short-chain fatty acid metabolic process (4); medium-chain fatty acid metabolic process (13); methyl-branched fatty acid metabolic process (4)
